# alimentary system development variant

Organism: Caenorhabditis elegans
Source: WormEnrichr library Phenotype GeneRIF Predicted zscore
Set type: genes predicted for the term from their co-expression with genes already linked to it

Genes (200):
afd-1, dpy-27, cfz-2, cdt-1, cav-1, cbp-1, somi-1, lin-66, M03D4.4, T05H10.4, C08F1.10, flcn-1, nsy-1, R04A9.7, rsp-4, hrpr-1, ntl-2.1, his-72, ebax-1, mag-1, C36B7.6, F53G2.1, inso-1, cec-1, C07D10.5,
E02D9.1, hmg-11, faxc-1, Y82E9BR.17, hlh-14, unc-130, C05D9.7, cyd-1, ZK930.6, gna-1, sys-1, T24B8.3, kal-1, lin-32, sex-1, pbrm-1, dgn-1, C39B5.2, lnp-1, R11G1.7, tsp-21, F53B3.5, fox-1, arf-1, F59C12.3,
ced-11, nra-3, tam-1, unc-62, let-526, F20C5.6, mec-8, puf-9, skr-20, hrpa-1, bath-9, ceh-20, Y49F6C.2, Y49A10A.2, ZK1053.4, hlh-2, inx-3, chdp-1, elof-1, hmg-1.2, mnp-1, F33E2.5, T23C6.4, lron-11, fbxc-40,
zip-7, lbp-1, lsy-22, arrd-4, sto-1, lgg-1, C06E1.1, lsy-2, hmg-1.1, ain-2, clec-196, F46E10.2, ceh-27, F54D5.5, let-60, swsn-4, hil-3, irx-1, C52B9.8, baz-2, ztf-13, ceh-16, hpk-1, T26C12.3, bed-2,
ceh-86, F46H5.4, ubc-3, dhhc-1, C35E7.5, F13C5.2, die-1, unc-84, bet-2, sup-37, K10C3.4, tsp-9, lmp-1, copz-1, eya-1, Y65A5A.1, his-24, C40A11.4, arrd-1, atz-1, T03F1.6, mig-10, mig-2, cdc-14, ztf-29,
let-418, swsn-1, let-19, K04B12.2, hil-2, efl-3, gei-4, adr-1, cdl-1, cht-1, dsl-3, tbx-2, T09B4.5, clec-266, vab-23, F52G3.1, epg-7, ZK484.3, pqn-53, syd-2, nhr-25, attf-2, nova-1, cdc-25.2, skr-19,
EEED8.15, F48E3.6, pqn-21, sax-3, inx-2, igcm-3, sdn-1, ddr-2, cst-1, C40A11.3, F33H2.3, C40A11.6, C03D6.9, cTel55X.1, ain-1, rsp-2, cnt-2, rsp-6, pxd-1, F09C8.2, ldb-1, pkn-1, syx-3, atf-6, C40A11.2,
Y69A2AR.28, gsp-2, F58H1.5, ife-4, alg-2, chd-7, mig-13, sox-2, cec-8, T05H4.11, selt-1.1, C16H3.3, pix-1, B0250.12, skr-21, dpy-22, chd-3, fbxc-51, Y17G9B.2, coh-1, R02D5.1, F46C8.3, F48F7.6, swsn-7, elt-1
